Organism: Mus musculus
Source: Enrichr library MGI Mammalian Phenotype 2017
Set type: genes associated with a phenotype

Genes (10):
- Cbfa2t2 (CBFA2/RUNX1 translocation partner 2)
- Tnf (tumor necrosis factor)
- Spdef (SAM pointed domain containing ets transcription factor)
- Lgals3 (lectin, galactose binding, soluble 3)
- Tgfb1 (transforming growth factor, beta 1)
- Il10 (interleukin 10)
- Epcam (epithelial cell adhesion molecule)
- Efs (embryonal Fyn-associated substrate)
- Abcc4 (ATP-binding cassette, sub-family C member 4)
- Runx3 (runt related transcription factor 3)

Gene list: MP:0003306 small intestinal inflammation
